Organism: Mus musculus
Source: miEAA, miRWalk GO mature

microRNAs (10):
- mmu-miR-124-3p
- mmu-miR-9-5p
- mmu-miR-15a-5p
- mmu-miR-324-3p
- mmu-miR-34b-5p
- mmu-miR-425-5p
- mmu-miR-297a-5p
- mmu-miR-340-5p
- mmu-miR-541-5p
- mmu-miR-136-5p

microRNA set: GO0006825 copper ion transport
